# tethered spinal cord syndrome

Organism: Homo sapiens
Source: Rat Genome Database disease ontology annotations
Evidence codes: IAGP association of genotype and phenotype

Genes annotated directly (1):
- BRAF (B-Raf proto-oncogene, serine/threonine kinase): IAGP from ClinVar PMID:16523510

Identifier: DOID:1089
Synonyms: occult spinal dysraphism; occult spinal dysraphism sequence; tethered cord syndrome; tethered cord syndromes
Parent terms: is a spina bifida occulta; is a syndrome; is a spinal cord disease
